Organism: Homo sapiens
Source: ChEA3 tissue library, heart
Content: genes co-expressed with the factor in samples of this tissue

Co-expressed genes (300):
ELOA, POLR1E, MED27, SLC50A1, NBPF3, RPP38, ZNF816, CENPBD1P, TMEM128, HSPA14, RNF185, ALKBH6, NOL10, ERMAP, PDPK1, FAM86C1P, SLC30A5, CSNK1G1, EXO5, ANKRD13C-DT, CSNK2A1, SHQ1, FAM86EP, SEC22B, APOBEC3F,
GPN1, IFT70B, FAM86B3P, INCA1, MGAT2, OGFOD2, EAF1, BRD3OS, FUT4, CLUHP3, ZNF174, BEST4, PDXDC1, EEF2KMT, ZNF337, LL22NC03-80A10.6, ZNF322, ZNF23, ZNF137P, INTS12, RBFA, ZFAT, AMMECR1L, ATG101, FADD,
OS9, AP4B1, FAM91A1, PCED1B, KTI12, EIF4E2, EIF4ENIF1, LRRC37BP1, FAM86B1, HNRNPA1L2, ZNF433, RBM4B, METTL17, KIF9, ZC3H10, RAB40A, KDM8, PARG, ZFP41, ZBTB45, UBXN8, RCL1, IK, BMS1, ZNF341,
L3HYPDH, SAXO2, MRPS31P4, ALX3, TMEM260, ZDHHC4, RP11-453E17.3, ERVK3-1, STRIP1, SLX4, CTTNBP2NL, FAM231D, POMT1, MED6, PRPF18, RP11-611O2.3, IQCH, SLC25A51, UCHL3, ZNF550, GFOD3P, ODF2, RP11-419C5.2, CCDC32, SELENON,
TSTD3P, TIRAP, NAA60, SERGEF, SENP8, GNPNAT1, PHKG2, RCN1P2, ATP6AP1L, RP11-27I1.4, THTPA, ZNF57, DNAAF4, DET1, ST7, PIGBOS1, JRK, KDM4D, ABHD16A, CD27, AC025335.1, MON1B, RIOX1, FAM86HP, RP11-113D6.10,
ZCCHC18, KLRA1P, C10orf143, GCSHP5, TZMP1, DCP1A, TMEM102, RPS18P9, MYADM, ROCK1, PRIM2, LINC03124, DFFB, CYP27B1, POLR1H, MLEC, UBE2L3, PDPR, AGAP4, HSD17B6, NOL12, FAM187A, IFT38, OVCA2, RP11-345P4.6,
NFATC3, BRI3BP, KCTD14, BPHL, ZNRF2P2, NOP14, CTD-2331H12.8, FAM53C, RP11-467J12.4, BBS12, WDR89, SORD2P, PDPK2P, MTERF1, MRPS31P5, KCTD13, FSIP1, ZC3H12B, NBPF1, ZKSCAN7, PSMD7, RNF32, WDR77, MRPL36, RP11-848P1.9,
SUV39H1, ZNF232, ARMH1, NT5C1B, ZNF773, CIBAR1, LRRC74BNL, AC023908.1, RP3-461F17.3, AMZ1, CTC-281F24.5, YTHDF3, SLC25A1P5, VPS11, MBLAC1, ADAM21, DUSP18, PDXDC2P, LRRC37A17P, L3MBTL2, FRMPD3, GLUD1P3, PPIEL, ERICH2, ZRANB1,
RPS4XP16, RP1-283E3.4, CTD-2116N17.1, PPFIA1, BET1L, DNAAF19, IL21R, AF011889.5, RP11-295P9.13, AP000347.4, ZNF267, IFT70A, RP11-727A23.1, SYNJ2BP-COX16, CASP8AP2, SLC12A5, API5, MNT, ZNF512, RP11-65B7.2, VDAC1P8, RP11-108M9.5, CDYL2, AC010547.9, FAM182B,
MDP1, CBR3, TCTN2, RPL23AP53, CDK3, CH17-13I23.3, RITA1, TMEM191A, KRT18P34, GALNT11, LA16C-306E5.2, BMS1P4, NSFL1C, ZNF883, LAP3, RP4-777O23.3, PTCHD3P1, IFNAR2, ZBTB45P2, PABPC1P4, C5orf34, IQANK1, TMED6, USP3, LSM1,
SMURF2P1, FBXW10B, LMO7DN, SCAMP1, C6orf47, PSCA, C3orf80, CICP16, AC108938.5, BPI, RPL23AP87, HAUS5, ORAI3, RP11-903H12.5, RP11-611L7.2, ANKRD6, RP11-1277A3.2, PCBP2, MED18, RPS9P1, TLCD4-RWDD3, FLVCR2, RAET1G, FLG, ZNF778,
ERCC8, RCAN3, OR2A9P, DONSON, HAUS2, FAM86FP, STPG4, CENPN, ATP2C2, CERS2, ZNF286B, OAZ3, GS1-259H13.13, BEND3P1, CCPG1, RP11-795F19.5, RP3-454G6.2, AC093642.5, ZBTB45P1, OBI1, KIZ, C14orf93, CCDC148, ALG10, SLC16A6

Transcription factor: ZSCAN32 (zinc finger and SCAN domain containing 32)
